Transcription factor: MYCN (MYCN proto-oncogene, bHLH transcription factor)
Species: Homo sapiens
Database: DoRothEA
Confidence scale: A (highest, curated) to E (lowest, predicted from motifs or co-expression)

Confidence A, negative mode of regulation (1):
MXI1

Confidence A, positive mode of regulation (12):
MCM6 MDM2 TP53 MCM4 MCM8 MCM3 NDRG1 MCM2 NES CTSD MCM5 MCM7
